Organism: Homo sapiens
Source: CellMarker 2.0
Tissue: Peripheral blood
Condition: normal

Marker genes (3):
- CD3: experiment (PMID 32788748)
- CD3D (CD3 delta subunit of T-cell receptor complex): experiment (PMID 35250976)
- MKI67 (marker of proliferation Ki-67): experiment (PMID 32788748, 35250976)

Cell type: Proliferative T cell, Peripheral blood
Papers: Single-cell landscape of immunological responses in patients with COVID-19. Nature immunology 2020 (PMID 32788748) | Single-Cell Transcriptomics Reveals Peripheral Immune Responses in Anti-Synthetase Syndrome-Associated Interstitial Lung Disease. Frontiers in immunology 2022 (PMID 35250976)
